Organism: Homo sapiens
Source: miEAA, miRTarBase mature

microRNAs (72):
- hsa-let-7f-2-3p
- hsa-miR-106b-5p
- hsa-miR-1185-1-3p
- hsa-miR-1185-2-3p
- hsa-miR-1277-5p
- hsa-miR-1283
- hsa-miR-137-3p
- hsa-miR-17-5p
- hsa-miR-181b-2-3p
- hsa-miR-181b-3p
- hsa-miR-190a-3p
- hsa-miR-20a-5p
- hsa-miR-20b-5p
- hsa-miR-25-3p
- hsa-miR-3065-5p
- hsa-miR-3120-3p
- hsa-miR-3121-3p
- hsa-miR-3161
- hsa-miR-32-5p
- hsa-miR-320a-3p
- hsa-miR-320b
- hsa-miR-320c
- hsa-miR-320d
- hsa-miR-335-5p
- hsa-miR-34c-3p
- hsa-miR-3618
- hsa-miR-363-3p
- hsa-miR-367-3p
- hsa-miR-4252
- hsa-miR-4325
- hsa-miR-4420
- hsa-miR-4429
- hsa-miR-4691-3p
- hsa-miR-4709-5p
- hsa-miR-5011-5p
- hsa-miR-519d-3p
- hsa-miR-548a-5p
- hsa-miR-548ab
- hsa-miR-548ad-5p
- hsa-miR-548ae-5p
- hsa-miR-548ag
- hsa-miR-548ai
- hsa-miR-548ak
- hsa-miR-548am-5p
- hsa-miR-548ap-5p
- hsa-miR-548aq-5p
- hsa-miR-548ar-5p
- hsa-miR-548as-5p
- hsa-miR-548au-5p
- hsa-miR-548ay-5p
- hsa-miR-548b-5p
- hsa-miR-548ba
- hsa-miR-548bb-5p
- hsa-miR-548c-5p
- hsa-miR-548d-5p
- hsa-miR-548h-5p
- hsa-miR-548i
- hsa-miR-548j-5p
- hsa-miR-548n
- hsa-miR-548o-5p
- hsa-miR-548w
- hsa-miR-548y
- hsa-miR-559
- hsa-miR-570-5p
- hsa-miR-643
- hsa-miR-7703
- hsa-miR-7977
- hsa-miR-8062
- hsa-miR-9-3p
- hsa-miR-92a-3p
- hsa-miR-92b-3p
- hsa-miR-93-5p

microRNA set: PCMTD1
